Relations of Homo sapiens RTRAF in MSigDB transcription factor motif sets, through Pathway Commons

RTRAF has its expression controlled by FOXQ1; HIF1A; MEIS1; REPIN1; SP1.